Organism: Homo sapiens
Source: miEAA, miRPathDB GO Biological process mature

microRNAs (3):
hsa-miR-21-5p, hsa-let-7c-5p, hsa-miR-214-3p

microRNA set: cellular response to trichostatin A
